# Cardiomyopathy, Ischemic

Organism: Homo sapiens
Source: miEAA, HMDD precursor

microRNAs (6):
hsa-mir-126, hsa-mir-154, hsa-mir-155, hsa-mir-200a, hsa-mir-21, hsa-mir-499a
